Organism: Mus musculus
Source: Alliance of Genome Resources disease annotations
Evidence codes: IEA electronic annotation

Associated genes (1):
- Tbc1d32 (TBC1 domain family, member 32): implicated via orthology, IEA based on TBC1D32 (Hsa)

Disease: orofaciodigital syndrome IX
An orofaciodigital syndrome that is characterized by highly arched palate with bifid tongue, harmartomatous tongue, hypertelorism, telecanthus, strabismus, bifid nasal tip, short stature, bifid halluces, forked metatarsal, polydactyly, mild intellectual deficit and specific retinal abnormalities, and has material basis in autosomal recessive inheritance.
Identifier: DOID:0060382
Synonyms: OFD9; OFDS IX; oral-facial-digital syndrome 9; oral facial digital syndrome, type IX; oral-facial-digital syndrome with retinal abnormalities; orofaciodigital syndrome 9
Parent terms: is a autosomal recessive disease; is a orofaciodigital syndrome; is a Genetic Skin Diseases
